early endosome membrane
Bos taurus, Gene Ontology annotations

The lipid bilayer surrounding an early endosome.

Identifier: GO:0031901
Parent terms: is a endosome membrane; part of early endosome
Child terms with annotated genes: cytoplasmic side of early endosome membrane (3)
Aspect: cellular component
Evidence codes: IBA biological aspect of ancestor; IEA electronic annotation; ISS sequence or structural similarity

Genes annotated directly (14):
- ANXA1 (annexin A1): located in, ISS
- ARL8B (ADP ribosylation factor like GTPase 8B): is active in, IEA | located in, IEA; ISS
- PPP1R21 (protein phosphatase 1 regulatory subunit 21): is active in, IEA
- RAB4B (RAB4B, member RAS oncogene family): is active in, IEA | located in, IEA
- RUFY1 (RUN and FYVE domain containing 1): is active in, IEA | located in, IEA
- SLC35D3 (solute carrier family 35 member D3): is active in, IEA
- SNX3 (sorting nexin 3): is active in, IBA
- SNX4 (sorting nexin 4): is active in, ISS; IBA | located in, ISS; IEA
- SORL1 (sortilin related receptor 1): is active in, IEA | located in, IEA
- TLR9 (toll like receptor 9): is active in, IEA
- TMEM184A (transmembrane protein 184A): located in, IEA; ISS | is active in, IBA
- ZFYVE16 (zinc finger FYVE-type containing 16): is active in, IBA | located in, IEA
- ZFYVE28 (zinc finger FYVE-type containing 28): is active in, IBA | located in, IEA
- ZFYVE9 (zinc finger FYVE-type containing 9): is active in, IBA | located in, IEA

Genes annotated directly: located in, IEA (79):
- NTRK1 (neurotrophic receptor tyrosine kinase 1)
- TPCN1 (two pore segment channel 1)
- WDR81 (WD repeat domain 81)
- RAB11FIP5 (RAB11 family interacting protein 5)
- PIKFYVE (phosphoinositide kinase, FYVE-type zinc finger containing)
- SNX2 (sorting nexin 2)
- SORCS2 (sortilin related VPS10 domain containing receptor 2)
- NSG1 (neuronal vesicle trafficking associated 1)
- CLVS2 (clavesin 2)
- ATP9A (ATPase phospholipid transporting 9A)
- RAB5B (RAB5B, member RAS oncogene family)
- LDLRAD4 (low density lipoprotein receptor class A domain containing 4)
- RAB44 (RAB44, member RAS oncogene family)
- EEA1 (early endosome antigen 1)
- SNX19 (sorting nexin 19)
- LOC112441535 (phospholipid-transporting ATPase IG-like)
- EPHB1 (EPH receptor B1)
- SLC30A10 (solute carrier family 30 member 10)
- PML (PML nuclear body scaffold)
- GGA2 (golgi associated, gamma adaptin ear containing, ARF binding protein 2)
- TMEM9B (TMEM9 domain family member B)
- OR51E2 (olfactory receptor family 51 subfamily E member 2)
- MON2 (MON2 homolog, regulator of endosome-to-Golgi trafficking)
- GGA1 (golgi associated, gamma adaptin ear containing, ARF binding protein 1)
- NTRK2 (neurotrophic receptor tyrosine kinase 2)
- ATP11B (ATPase phospholipid transporting 11B (putative))
- STX7 (syntaxin 7)
- OSBPL6 (oxysterol binding protein like 6)
- OCRL (OCRL inositol polyphosphate-5-phosphatase)
- SNX27 (sorting nexin 27)
- EGFR (epidermal growth factor receptor)
- GGA3 (golgi associated, gamma adaptin ear containing, ARF binding protein 3)
- CD274 (CD274 molecule)
- DOP1B (DOP1 leucine zipper like protein B)
- ABCA7 (ATP binding cassette subfamily A member 7)
- INPP5B (inositol polyphosphate-5-phosphatase B)
- KIF16B (kinesin family member 16B)
- ATP11C (ATPase phospholipid transporting 11C)
- ARF6 (ADP ribosylation factor 6)
- ITCH (itchy E3 ubiquitin protein ligase)
- GPNMB (glycoprotein nmb)
- TECPR1 (tectonin beta-propeller repeat containing 1)
- CLCN3 (chloride voltage-gated channel 3)
- ATP13A3 (ATPase 13A3)
- STAM (signal transducing adaptor molecule)
- SNX5 (sorting nexin 5)
- STAM2 (signal transducing adaptor molecule 2)
- PI4K2B (phosphatidylinositol 4-kinase type 2 beta)
- SLC9A3 (solute carrier family 9 member A3)
- TMEM207 (transmembrane protein 207)
- EPHA8 (EPH receptor A8)
- A0AAA9S9I6
- CLVS1 (clavesin 1)
- SNX7 (sorting nexin 7)
- ENTREP1 (endosomal transmembrane epsin interactor 1)
- SLC31A1 (solute carrier family 31 member 1)
- WASHC2C (WASH complex subunit 2C)
- PMEPA1 (prostate transmembrane protein, androgen induced 1)
- MARCHF1 (membrane associated ring-CH-type finger 1)
- RAC1 (Rac family small GTPase 1)
- MARCHF3 (membrane associated ring-CH-type finger 3)
- SNX16 (sorting nexin 16)
- A0A3Q1NMV1
- VPS41 (VPS41 subunit of HOPS complex)
- EPHA4 (EPH receptor A4)
- SNX1 (sorting nexin 1)
- SNX30 (sorting nexin family member 30)
- INPP4A (inositol polyphosphate-4-phosphatase type I A)
- TMEM63B (transmembrane protein 63B)
- PDLIM4 (PDZ and LIM domain 4)
- ATP7A (ATPase copper transporting alpha)
- HPS6 (HPS6 biogenesis of lysosomal organelles complex 2 subunit 3)
- SNX21 (sorting nexin family member 21)
- FCMR (Fc mu receptor)
- TMEM63A (transmembrane protein 63A)
- APPL2 (adaptor protein, phosphotyrosine interacting with PH domain and leucine zipper 2)
- LOC112447392 (ER membrane protein complex subunit 5-like)
- SNX13 (sorting nexin 13)
- DAGLA (diacylglycerol lipase alpha)

Genes annotated directly: located in, IEA; ISS (8):
- CFTR (CF transmembrane conductance regulator)
- EHD1 (EH domain containing 1)
- MMGT1 (membrane magnesium transporter 1)
- NAPEPLD (N-acyl phosphatidylethanolamine phospholipase D)
- RAB5C (RAB5C, member RAS oncogene family)
- SLC1A1 (solute carrier family 1 member 1)
- UBXN6 (UBX domain protein 6)
- VTI1B (vesicle transport through interaction with t-SNAREs 1B)

Genes annotated directly: located in, ISS; IEA (24):
RAB5A MR1 HGS PLD3 SH3GL1 RAB4A VAMP8 LAMP5 WASHC1 NEU3 RAB21 MTMR2 LLGL1 PLPP2 CLIP3 SYNDIG1 SLC39A14 KCNH1 NSG2 PSEN1 MAPKAP1 SLC15A4 TMEM163 VAMP3

Genes annotated directly: is active in, IBA | located in, ISS; IEA (4):
MARCHF8, SNX20, SNX8, WDR91

Further genes annotated to more specific terms (1):
LITAF
